# PMC9538974-JCB 202111137 TableS3.xlsx-AD16 EX527 Down Genes GO BP-Unnamed 69

Organism: Homo sapiens
Source: Enrichr library Rummagene signatures
Set type: gene sets mined from supplementary tables of open-access papers
Resource: https://rummagene.com/

Labelled down (14):
ABCG1 ADAMTS12 APELA COL5A3 EFNA1 EGR3 GPX3 ID3 IGFBP2 JAG1 PDCD4 PSMB2 SCP2 TRIB1

Study: PMC9538974
